cell death: increased (rotenone)
Saccharomyces cerevisiae S288C, Saccharomyces Genome Database phenotype annotations

Parent terms: is a cell death: increased

Genes whose perturbation gives this phenotype (4):
- TRM13 (tRNA:m4X modification enzyme): null, classical genetics, increased percentage of non-viable cells after acute exposure to rotenone induced oxidative stress PMID:32053677
- TRM7 (tRNA methyltransferase TRM7): null, classical genetics, increased percentage of non-viable cells after acute exposure to rotenone induced oxidative stress PMID:32053677
- TRM44 (tRNA (uracil) methyltransferase): null, classical genetics, increased percentage of non-viable cells after acute exposure to rotenone induced oxidative stress PMID:32053677
- TRM3 (tRNA (guanosine(18)-2'-O)-methyltransferase): null, classical genetics, increased percentage of non-viable cells after acute exposure to rotenone induced oxidative stress PMID:32053677
